mitochondrial respiratory chain complex I assembly
Candida dubliniensis CD36, Gene Ontology annotations

The aggregation, arrangement and bonding together of a set of components to form mitochondrial respiratory chain complex I.

Identifier: GO:0032981
Synonyms: mitochondrial complex I assembly; mitochondrial NADH dehydrogenase complex (ubiquinone) assembly
Parent terms: is a NADH dehydrogenase complex assembly; is a mitochondrial respiratory chain complex assembly
Aspect: biological process
Evidence codes: IEA electronic annotation

Genes annotated directly (2):
- CD36_52750 (uncharacterized protein): acts upstream of or within, IEA
- CD36_82170 (uncharacterized protein): acts upstream of or within, IEA
